Organism: Arabidopsis thaliana
Source: Gene Ontology annotations
Aspect: biological process
Evidence codes: IBA biological aspect of ancestor; IMP mutant phenotype

Genes annotated directly (7):
- KIN10 (SNF1 kinase homolog 10): involved in, IMP PMID:28740502; IMP PMID:28783755
- BIN2 (Protein kinase superfamily protein): involved in, IMP PMID:36151786
- BAG6 (BCL-2-associated athanogene 6): acts upstream of or within, IMP PMID:26739014
- AtATG18a (Transducin/WD40 repeat-like superfamily protein): acts upstream of or within, IMP PMID:21847024
- RABG3B (RAB GTPase homolog G3B): acts upstream of or within, IMP PMID:20659276 | involved in, IMP PMID:20659276
- ATCES1 (Alkaline phytoceramidase (aPHC)): acts upstream of or within, IMP PMID:29341143 | involved in, IBA
- WRKY33 (WRKY DNA-binding protein 33): acts upstream of or within, IMP PMID:21395886

Further genes annotated to more specific terms (3):
- AT5G06830 (uncharacterized protein)
- ATG10 (autophagocytosis-associated family protein)
- IRE1-1 (inositol requiring 1-1)

GO term: positive regulation of autophagy
Any process that activates, maintains or increases the rate of autophagy. Autophagy is the process in which cells digest parts of their own cytoplasm.
Identifier: GO:0010508
Parent terms: is a positive regulation of catabolic process; is a regulation of autophagy
Regulates: positively regulates autophagy
Child terms with annotated genes: positive regulation of macroautophagy (2); positive regulation of autophagy in response to ER overload (1)
